GO term: pancreatic A cell differentiation
Species: Rattus norvegicus
Database: Gene Ontology annotations
Description: The process in which relatively unspecialized cells acquire specialized structural and functional features of a pancreatic A cell. A pancreatic A cell is a cell in the pancreas that secretes glucagon.
Identifier: GO:0003310
Synonyms: pancreatic alpha cell differentiation
Parent terms: is a enteroendocrine cell differentiation; part of endocrine pancreas development
Child terms with annotated genes: pancreatic A cell development (1); pancreatic A cell fate commitment (2)
Aspect: biological process
Evidence codes: IEA electronic annotation; IMP mutant phenotype; ISO sequence orthology; ISS sequence or structural similarity

Genes annotated directly (6):
- Gata6 (GATA binding protein 6): acts upstream of or within, ISO
- Vhl (von Hippel-Lindau tumor suppressor): acts upstream of or within, ISO
- Insm1 (INSM transcriptional repressor 1): involved in, ISO
- Rfx6 (regulatory factor X, 6): involved in, IEA; ISO
- Arx (aristaless related homeobox): involved in, ISS; IEA; ISO
- Pax6 (paired box 6): involved in, IMP PMID:20592023

Further genes annotated to more specific terms (2):
- Nkx2-2 (NK2 homeobox 2)
- Neurod1 (neuronal differentiation 1)
